Transcription factor: ZNF619 (zinc finger protein 619)
Species: Homo sapiens
Database: ChEA3 tissue library, upper GI
Content: genes co-expressed with the factor in samples of this tissue

Co-expressed genes (300):
USH2A, CIR1P1, PCDHB12, RP11-685B14.3, EIF3KP2, RP11-524C21.1, MTCO2P20, AC015922.5, SPATA31A7, RP3-419C19.2, AL590762.7, RP11-263K19.8, DPPA3, RP11-552F3.12, RPL5P2, KLHDC1, FAR2P1, C1GALT1C1L, GSTZ1, ZNF670-ZNF695, CLIC2, C12orf60, KIAA1143, IDO2, CORT,
RP11-356O24.1, RILPL2, TPTE2P6, RP11-8L18.2, TCEANC2, KYAT1, KCNV1, LRP5L, MAP3K15, CYB5R5, ZNF774, DFFB, TMEM236, RPL36AP43, ST8SIA4, GBA1LP, RP11-3K24.1, PID1, CENPU, RP3-522P13.2, HCAR1, RP1-152L7.8, ZNF675, KCNH5, MANBA,
SLC35G5, MRPL19, PHF1, TMEM182, CLN3, ANKS4B, CYP21A1P, HNRNPA3P9, UCHL5, MTND5P1, HACD4, MRPL1, RP11-81A1.3, SH2D6, LRRTM3, ARHGAP28, PIGB, NPM1P18, RP4-673D20.6, GRAMD4P3, COL9A1, ARMC2, KCNE4, NINJ1, SAMD3,
EFCAB5, RPL12P30, AC141586.5, ZKSCAN3, ZNF394, CNOT7P2, MTCYBP4, GRM5, ACBD7, AC006445.7, RILPL1, RP11-176H8.1, SCRT2, DISP3, RPL12P2, ZNF584, RP11-169L17.3, RP11-331G2.6, LPAR6, NOX5, SUCLA2P1, PILRA, IKZF3, SLC2A14, NTS,
GAMT, ZIC1, CXorf38, AC005363.9, DDX55, RBFOX1, CFAP69, PDXP, CCL8, ZNF486, RPL21P136, ITGAX, APOC4, ARID4B, TXLNB, KCNT2, CREM, CTD-2515H24.1, CIROZ, EIF3EP2, GOLGA6L22, PLCD4, CCNB3P1, CNKSR3, CYP46A1,
B3GALNT1P1, ZNF391, ADORA3, SLC35E3, GTSF1, BRICD5, AP4S1, NUDT16L2P, KYNU, ZNF34, ADH4, ZSCAN30, ZNF626, STK3, RSRC1, CNTNAP3B, GPR132, C9orf85, ESCO2, TEX35, TRIM73, RP11-445P17.5, FEZF1, CUTC, RP11-646I6.3,
ITGA11, NCAN, BEND6, AC013474.4, RNF157, RP11-571F15.2, DACH1, CLCN3, LRRC55, ANP32BP3, SPINK9, SLC9A4, DUSP11, PSMD10P2, MRI1, ADRA1A, TXNL4B, ZNF445, RP5-1022E24.6, HNRNPA1P14, ACTR3BP2, RP4-706A16.3, SLC7A14, KIR3DX1, CWC25,
IL18BP, CENPS-CORT, ACTG1P17, NTRK3, SLC6A20, ADAMTS18, EXOSC6, MX2, ITPRIPL1, BRCA1, TBC1D8B, RP11-159H3.1, CTD-2290C23.2, PSTPIP1, TRBC2, AMD1P4, DYRK4, OTOGL, NDN, ALPK1, MROH8, DMGDH, NPM1P25, PLXDC1, PHKA2,
IGSF8, CPQ, CCDC169, MTND1P22, ICA1L, WDR89, RP5-1000K24.2, TSLIG3C, ZNF716, RP11-446P9.1, TBXAS1, ADAM32, MIPOL1, ATP6V0E1, SCN1B, CLEC11A, PRICKLE3, PCDHB5, APOBEC3G, CLEC7A, C8orf34, RP11-124L9.1, COLEC11, POU2F2, WDR31,
OPRM1, XAF1, FGF5, NFIX, RPL12P1, RSBN1L, OR8B1P, CNGB1, KCTD6, RPL12P37, EPB41L2, LILRB1, TEX13C, RP11-298A10.1, POLK, ANO4, HSD17B7, SH2D1B, HMGB1P28, SMIM45, LIN52, MS4A7, CATSPER3, LUC7L, PCDHA4,
VPS26BP1, LAIR1, LSM5, C2CD3, RP11-128B16.5, TNFSF12, RPL21P4, BMPR1A, CC2D2B, FRG1EP, SAG, UQCR11, PLIN5, IRF5P1, BUD23, TSPYL3, UVRAG, RP11-6K23.1, DNAJC18, AC023491.2, PLEKHA1, CNDP1, AC027612.6, GMFG, ACY3,
PARP15, TCAF2, AC105052.1, SPC24, BRS3, KRT18P35, NAXE, TCIM, SALL4, SHANK1, CORIN, GAGE1, CDH18, B9D2, CSMD3, FAM180B, ZNF500, ZNF431, ZNF708, MYLK3, FAHD2A, GYG2P1, SERPINF1, OPRD1, MYCBPAP
